Organism: Homo sapiens
Source: miEAA, GO Annotations indirect mature

microRNAs (51):
hsa-miR-10b-5p, hsa-miR-148b-3p, hsa-miR-214-5p, hsa-miR-218-5p, hsa-miR-223-5p, hsa-miR-3065-5p, hsa-miR-31-3p, hsa-miR-3121-3p, hsa-miR-3973, hsa-miR-4728-3p, hsa-miR-4789-5p, hsa-miR-495-3p, hsa-miR-548a-5p, hsa-miR-548aa, hsa-miR-548ab, hsa-miR-548ac, hsa-miR-548ad-5p, hsa-miR-548ae-5p, hsa-miR-548ak, hsa-miR-548am-5p, hsa-miR-548ap-3p, hsa-miR-548ap-5p, hsa-miR-548aq-5p, hsa-miR-548ar-5p, hsa-miR-548as-5p,
hsa-miR-548au-5p, hsa-miR-548ay-5p, hsa-miR-548b-5p, hsa-miR-548bb-3p, hsa-miR-548bb-5p, hsa-miR-548c-5p, hsa-miR-548d-3p, hsa-miR-548d-5p, hsa-miR-548h-3p, hsa-miR-548h-5p, hsa-miR-548i, hsa-miR-548j-5p, hsa-miR-548o-5p, hsa-miR-548t-3p, hsa-miR-548w, hsa-miR-548y, hsa-miR-548z, hsa-miR-559, hsa-miR-5688, hsa-miR-574-5p, hsa-miR-6514-3p, hsa-miR-675-3p, hsa-miR-6768-5p, hsa-miR-6811-3p, hsa-miR-6867-5p,
hsa-miR-8075

microRNA set: GABAergic neuron differentiation (GO:0097154)
